membrane assembly
Sus scrofa, Gene Ontology annotations

The aggregation, arrangement and bonding together of a set of components to form a membrane.

Identifier: GO:0071709
Parent terms: is a cellular component assembly; is a membrane organization; part of membrane biogenesis
Child terms with annotated genes: membrane raft assembly (9); nuclear membrane reassembly (13); postsynaptic membrane assembly (4); presynaptic membrane assembly (3); cornified envelope assembly (6)
Aspect: biological process
Evidence codes: IBA biological aspect of ancestor; IEA electronic annotation

Genes annotated directly (4):
- TLCD2 (TLC domain containing 2): involved in, IBA; IEA
- ANK3 (ankyrin 3): involved in, IEA
- TLCD1 (TLC domain containing 1): involved in, IBA; IEA
- SPTBN1 (spectrin beta, non-erythrocytic 1): involved in, IEA

Further genes annotated to more specific terms (32):
ANKLE2 BANF1 CAV1 CAV2 CAV3 CDH2 CHMP1A CHMP2A CHMP2B CHMP4A CHMP4B CHMP5 CHMP6 DMKN EMP2 FLOT1 HDAC3 IQGAP1 LEMD2 LRCH4 LRP4 MAFB NLGN1 NLGN3 PACSIN2
REEP3 REEP4 RFTN1 SPAST STX2 STX4 UGCG
